epithelial cell morphogenesis involved in gastrulation (GO:0003381)
Drosophila melanogaster, FlyEnrichr library GO Biological Process 2018

Set type: genes annotated to a Gene Ontology biological process

Genes (11):
- cta (concertina)
- fog (folded gastrulation)
- Gprk2 (G protein-coupled receptor kinase 2)
- RhoGAP71E (Rho GTPase activating protein at 71E)
- RhoGEF2 (Rho guanine nucleotide exchange factor 2)
- Rok (Rho kinase)
- smog (smog)
- sqh (spaghetti squash)
- Traf4 (TNF-receptor-associated factor 4)
- tsl (torso-like)
- xit (xiantuan)
